Cell type: Hspc-2, Blood
Species: Mus musculus
Database: singleCellBase
Subtypes: HSPC-2
Papers: The E3 ubiquitin ligase SPOP controls resolution of systemic inflammation by triggering MYD88 degradation
Tissue: Blood

Markers, PMID 31406379 (3):
Fos Junb Egr1
